chemical compound accumulation: increased (reactive oxygen species) (part 2 of 3)
Saccharomyces cerevisiae S288C, Saccharomyces Genome Database phenotype annotations

Parent terms: is a chemical compound accumulation: increased

Genes whose perturbation gives this phenotype, continued:
- LSC2: overexpression, heterozygous diploid PMID:30244280
- LSM1: null, homozygous diploid, sodium dodecyl sulfate (0.015%), increased accumulation of ROS relative to wt after treatment for 2hr with SDS PMID:32066383
- LSM4: reduction of function, classical genetics, percentage of ROS-positive cells increases from 4.7% in cells expressing wt LSM4 to 12% in cells exp PMID:37762007; reduction of function, classical genetics, SD glucose (2%), 55% ROS-positive cells in SD-glucose compared to fewer than 10% in wt cells; significant decrease in PMID:41516335
- LTV1: null, homozygous diploid, higher intrinsic ROS levels compared to wt cells PMID:42340369
- MAP1: null, homozygous diploid, sodium dodecyl sulfate (0.015%), increased accumulation of ROS relative to wt after treatment for 2hr with SDS PMID:32066383
- MCD1: conditional, classical genetics, permissive temperature (23°C), >2.5-fold increase in ROS levels relative to wt in untreated cells PMID:34897432
- MDL1: null, homozygous diploid, 15-acetyldeoxynivalenol (2700μM), increased generation of ROS relative to wt after mycotoxin treatment; partially reversed by 300 μM q PMID:32229167; null, homozygous diploid, deoxynivalenol (2700μM), increased generation of ROS relative to wt after mycotoxin treatment; partially reversed by pretreat PMID:32229167
- MDM10: null, homozygous diploid, sodium dodecyl sulfate (0.015%), increased accumulation of ROS relative to wt after treatment for 2hr with SDS PMID:32066383
- MDM20: null, homozygous diploid, sodium dodecyl sulfate (0.015%), increased accumulation of ROS relative to wt after treatment for 2hr with SDS PMID:32066383
- MED2: null, classical genetics, 2-fold increase in the generation or ROS relative to wt in unstressed cells PMID:33045248; null, classical genetics, tunicamycin (1.5μM), 2.17-fold increase in the generation or ROS relative to wt in tunicamycin stressed wt cells PMID:33045248
- MF(ALPHA)2: null, classical genetics, 65.7% increase in ROS content compared to wt PMID:41344776
- MMO1: null, homozygous diploid, zinc dichloride (3mM), increased intracellular accumulation of ROS in cells treated with 3 mM ZnCl2 for 2 hrs PMID:31836620; null, homozygous diploid, zinc dichloride (8mM), increased intracellular accumulation of ROS in cells treated with 8 mM ZnCl2 for 5 hrs PMID:31836620
- MNN1: null, homozygous diploid, cobalt dichloride (1mM), increased intracellular accumulation of ROS in cells treated with CoCl2 for 12 hrs; possible defect  PMID:31904504
- MOT2 (CCR4-NOT core ubiquitin-protein ligase subunit MOT2): null, homozygous diploid, sodium dodecyl sulfate (0.015%), increased accumulation of ROS relative to wt after treatment for 2hr with SDS PMID:32066383
- MRE11: null, classical genetics, double-strand break (DSB), levels of ROS are up-regulated in the null mutant with one DSB compared to the null mutant with no D PMID:39018963
- MRP10: null, homozygous diploid, zinc dichloride (8mM), increased intracellular accumulation of ROS in cells treated with 8 mM ZnCl2 for 5 hrs PMID:31836620
- MRPL24: null, homozygous diploid, sodium dodecyl sulfate (0.015%), increased accumulation of ROS relative to wt after treatment for 2hr with SDS PMID:32066383
- MRPL32: null, homozygous diploid, sodium dodecyl sulfate (0.015%), increased accumulation of ROS relative to wt after treatment for 2hr with SDS PMID:32066383
- MRS4: null, homozygous diploid, cobalt dichloride (1mM), increased intracellular accumulation of ROS in cells treated with CoCl2 for 12 hrs; possible defect  PMID:31904504
- MRT4: null, homozygous diploid, cobalt dichloride (1mM), increased intracellular accumulation of ROS in cells treated with CoCl2 for 12 hrs; possible defect  PMID:31904504
- MSH1: null, homozygous diploid, sodium dodecyl sulfate (0.015%), increased accumulation of ROS relative to wt after treatment for 2hr with SDS PMID:32066383
- MTC6: null, homozygous diploid, zinc dichloride (8mM), increased intracellular accumulation of ROS in cells treated with 8 mM ZnCl2 for 5 hrs PMID:31836620
- MTM1: null, classical genetics, significant increase in intracellular levels of reactive oxygen species in the null mutant; treatmen PMID:33872833
- MXR1: null, classical genetics, ROS levels increased in both the cytosol and mitochondria PMID:20799725
- MXR2: null, classical genetics, ROS levels increased in both the cytosol and mitochondria PMID:20799725
- NAR1: null, heterozygous diploid, increased under non-stressed conditions; more pronounced after paraquat treatment PMID:24486555
- NCR1: null, classical genetics, post-diauxic shift, increased ROS accumulation in respiratory cells (post-diauxic shift); suppressed by treatment with i PMID:37047194
- NDE1: overexpression, classical genetics PMID:16436509; null, classical genetics, glucose-starvation, increased accumulation of ROS in the mitochondrial respiration-deficient null mutant during glucose  PMID:34257045
- NDI1: overexpression, classical genetics PMID:16436509; null, classical genetics, glucose-starvation, increased accumulation of ROS in the mitochondrial respiration-deficient null mutant during glucose  PMID:34257045
- NFU1: null, classical genetics, stationary, increase in ROS accumulation in stationary phase cells expressing nfu1-C196F, an allele modeled on a PMID:40233434; null, classical genetics, stationary | hydrogen peroxide (1mM), significant increased in ROS accumulation in stationary phase cells expressing nfu1-C196F, an allele PMID:40233434
- NHX1: null, homozygous diploid, zinc dichloride (3mM), increased intracellular accumulation of ROS in cells treated with 3 mM ZnCl2 for 2 hrs PMID:31836620; null, homozygous diploid, zinc dichloride (8mM), increased intracellular accumulation of ROS in cells treated with 8 mM ZnCl2 for 5 hrs PMID:31836620
- NRK1: null, homozygous diploid, zinc dichloride (3mM), increased intracellular accumulation of ROS in cells treated with 3 mM ZnCl2 for 2 hrs PMID:31836620; null, homozygous diploid, zinc dichloride (8mM), increased intracellular accumulation of ROS in cells treated with 8 mM ZnCl2 for 5 hrs PMID:31836620; null, homozygous diploid, cobalt dichloride (1mM), increased intracellular accumulation of ROS in cells treated with CoCl2 for 12 hrs; possible defect  PMID:31904504; 1 more
- NUC1: null, homozygous diploid, zinc dichloride (8mM), increased intracellular accumulation of ROS in cells treated with 8 mM ZnCl2 for 5 hrs PMID:31836620
- NUP170: null, homozygous diploid, cobalt dichloride (1mM), increased intracellular accumulation of ROS in cells treated with CoCl2 for 12 hrs; possible defect  PMID:31904504
- NUP84: null, homozygous diploid, sodium dodecyl sulfate (0.015%), increased accumulation of ROS relative to wt after treatment for 2hr with SDS PMID:32066383
- OCT1: null, homozygous diploid, sodium dodecyl sulfate (0.015%), increased accumulation of ROS relative to wt after treatment for 2hr with SDS PMID:32066383
- OGG1: null, classical genetics, gentamycin, increased generation of reactive oxygen species compared to wt cells treated with the aminoglycoside PMID:36708127; null, classical genetics, tobramycin, increased generation of reactive oxygen species compared to wt cells treated with the aminoglycoside PMID:36708127
- OYE3: overexpression, classical genetics PMID:17897954
- PAT1: null, homozygous diploid, zinc dichloride (3mM), increased intracellular accumulation of ROS in cells treated with 3 mM ZnCl2 for 2 hrs PMID:31836620; null, homozygous diploid, zinc dichloride (8mM), increased intracellular accumulation of ROS in cells treated with 8 mM ZnCl2 for 5 hrs PMID:31836620
- PBS2: null, homozygous diploid, sodium dodecyl sulfate (0.015%), increased accumulation of ROS relative to wt after treatment for 2hr with SDS PMID:32066383
- PCK1: null, classical genetics, accumulation of ROS; reversed by deletion of PFK1 PMID:32104690
- PEP3: null, homozygous diploid, cobalt dichloride (1mM), increased intracellular accumulation of ROS in cells treated with CoCl2 for 12 hrs; possible defect  PMID:31904504
- PEP4: null, classical genetics, chronological aging due to nutrient limitation, decrease in clonogenic survival accompanied by an increase in ROS formation PMID:21593793
- PET100: null, homozygous diploid, increased ROS levels relative to wt PMID:38713053
- PEX30: null, homozygous diploid, cobalt dichloride (1mM), increased intracellular accumulation of ROS in cells treated with CoCl2 for 12 hrs; possible defect  PMID:31904504
- PEX6: null, classical genetics PMID:18656474
- PGD1: null, homozygous diploid, cobalt dichloride (1mM), increased intracellular accumulation of ROS in cells treated with CoCl2 for 12 hrs; possible defect  PMID:31904504; null, classical genetics, sodium chloride (1.2M), 4.3-fold increase in ROS levels and a 7.1-fold increase in the number of ROS-positive cells relative PMID:39082808
- PHO85: null, homozygous diploid, sodium dodecyl sulfate (0.015%), increased accumulation of ROS relative to wt after treatment for 2hr with SDS PMID:32066383
- PHO87: null, homozygous diploid, zinc dichloride (8mM), increased intracellular accumulation of ROS in cells treated with 8 mM ZnCl2 for 5 hrs PMID:31836620; null, homozygous diploid, sodium dodecyl sulfate (0.015%), increased accumulation of ROS relative to wt after treatment for 2hr with SDS PMID:32066383
- PIL1: null, homozygous diploid, sodium dodecyl sulfate (0.015%), increased accumulation of ROS relative to wt after treatment for 2hr with SDS PMID:32066383; null, classical genetics, significant increase in ROS levels relative to wt PMID:36162502
- PLC1: null, homozygous diploid, zinc dichloride (3mM), increased intracellular accumulation of ROS in cells treated with 3 mM ZnCl2 for 2 hrs PMID:31836620; null, homozygous diploid, zinc dichloride (8mM), increased intracellular accumulation of ROS in cells treated with 8 mM ZnCl2 for 5 hrs PMID:31836620
- POL32: null, homozygous diploid, zinc dichloride (8mM), increased intracellular accumulation of ROS in cells treated with 8 mM ZnCl2 for 5 hrs PMID:31836620; null, homozygous diploid, cobalt dichloride (1mM), increased intracellular accumulation of ROS in cells treated with CoCl2 for 12 hrs; possible defect  PMID:31904504
- POP2: null, homozygous diploid, zinc dichloride (8mM), increased intracellular accumulation of ROS in cells treated with 8 mM ZnCl2 for 5 hrs PMID:31836620; null, homozygous diploid, cobalt dichloride (1mM), increased intracellular accumulation of ROS in cells treated with CoCl2 for 12 hrs; possible defect  PMID:31904504; null, homozygous diploid, sodium dodecyl sulfate (0.015%), increased accumulation of ROS relative to wt after treatment for 2hr with SDS PMID:32066383
- PPZ1: overexpression, classical genetics PMID:32973189
- PRX1: null, homozygous diploid, 15-acetyldeoxynivalenol (2700μM), increased generation of ROS relative to wt after mycotoxin treatment; partially reversed by 300 μM q PMID:32229167; null, homozygous diploid, deoxynivalenol (2700μM), increased generation of ROS relative to wt after mycotoxin treatment; partially reversed by pretreat PMID:32229167
- PTC1: null, classical genetics, elevated temperature (38°C), increased production of ROS in the null mutant when subjected to heat stress; reduced by inclusion o PMID:37042757
- PTC6: null, homozygous diploid, zinc dichloride (8mM), increased intracellular accumulation of ROS in cells treated with 8 mM ZnCl2 for 5 hrs PMID:31836620
- QCR2: null, classical genetics, increased accumulation of ROS in >50% of null cells PMID:33924665; null, classical genetics, lithium hexafluorophosphate (1mM), marked increase in ROS accumulation in the null mutant treated with LiPF6 relative to wt; little or  PMID:33924665
- QCR6: null, classical genetics, increased accumulation of ROS in >50% of null cells PMID:33924665; null, classical genetics, lithium hexafluorophosphate (1mM), marked increase in ROS accumulation in the null mutant treated with LiPF6 relative to wt; little or  PMID:33924665
- RAD50: null, classical genetics, double-strand break (DSB), levels of ROS are up-regulated in the null mutant with one DSB compared to the null mutant with no D PMID:39018963
- RAD57: null, homozygous diploid, cobalt dichloride (1mM), increased intracellular accumulation of ROS in cells treated with CoCl2 for 12 hrs; possible defect  PMID:31904504
- RAD6: null, homozygous diploid, cobalt dichloride (1mM), increased intracellular accumulation of ROS in cells treated with CoCl2 for 12 hrs; possible defect  PMID:31904504
- RAD9: null, homozygous diploid, cobalt dichloride (1mM), increased intracellular accumulation of ROS in cells treated with CoCl2 for 12 hrs; possible defect  PMID:31904504
- RCF1: null, classical genetics PMID:22342701
- RCF2 (Rcf2p): null, classical genetics PMID:22342701
- RCY1 (Rcy1p): null, homozygous diploid, cobalt dichloride (1mM), increased intracellular accumulation of ROS in cells treated with CoCl2 for 12 hrs; possible defect  PMID:31904504; null, homozygous diploid, sodium dodecyl sulfate (0.015%), increased accumulation of ROS relative to wt after treatment for 2hr with SDS PMID:32066383
- RDL2: null, classical genetics, measured as oxygen consumption PMID:34748908
- RDS1: overexpression, classical genetics, furfural (35mM), increased proportion of ROS positive cells 16 hours after treatment with furfural PMID:37544800
- REG1 (protein phosphatase regulator REG1): null, homozygous diploid, sodium dodecyl sulfate (0.015%), increased accumulation of ROS relative to wt after treatment for 2hr with SDS PMID:32066383
- RER1: null, homozygous diploid, zinc dichloride (3mM), increased intracellular accumulation of ROS in cells treated with 3 mM ZnCl2 for 2 hrs PMID:31836620; null, homozygous diploid, zinc dichloride (8mM), increased intracellular accumulation of ROS in cells treated with 8 mM ZnCl2 for 5 hrs PMID:31836620
- RGP1: null, homozygous diploid, zinc dichloride (8mM), increased intracellular accumulation of ROS in cells treated with 8 mM ZnCl2 for 5 hrs PMID:31836620
- RIE1: null, homozygous diploid, cobalt dichloride (1mM), increased intracellular accumulation of ROS in cells treated with CoCl2 for 12 hrs; possible defect  PMID:31904504
- RMD9: null, homozygous diploid, increased ROS levels relative to wt PMID:38713053
- ROG1: overexpression, classical genetics PMID:25433290
- ROM2: null, homozygous diploid, sodium dodecyl sulfate (0.015%), increased accumulation of ROS relative to wt after treatment for 2hr with SDS PMID:32066383
- RPE1: null, homozygous diploid, 15-acetyldeoxynivalenol (2700μM), increased generation of ROS relative to wt after mycotoxin treatment; partially reversed by 300 μM q PMID:32229167; null, homozygous diploid, deoxynivalenol (2700μM), increased generation of ROS relative to wt after mycotoxin treatment; partially reversed by pretreat PMID:32229167
- RPH1: null, classical genetics, logarithmic, increased ROS levels relative to wt in log phase cells PMID:37796660
- RPL14A: null, homozygous diploid, cobalt dichloride (1mM), increased intracellular accumulation of ROS in cells treated with CoCl2 for 12 hrs; possible defect  PMID:31904504
- RPL16A: null, homozygous diploid, cobalt dichloride (1mM), increased intracellular accumulation of ROS in cells treated with CoCl2 for 12 hrs; possible defect  PMID:31904504
- RPL16B: null, homozygous diploid, zinc dichloride (8mM), increased intracellular accumulation of ROS in cells treated with 8 mM ZnCl2 for 5 hrs PMID:31836620
- RPL22A: null, homozygous diploid, cobalt dichloride (1mM), increased intracellular accumulation of ROS in cells treated with CoCl2 for 12 hrs; possible defect  PMID:31904504; null, homozygous diploid, 15-acetyldeoxynivalenol (2700μM), increased generation of ROS relative to wt after mycotoxin treatment; partially reversed by 300 μM q PMID:32229167; null, homozygous diploid, deoxynivalenol (2700μM), increased generation of ROS relative to wt after mycotoxin treatment; partially reversed by pretreat PMID:32229167
- RPL35A (60S ribosomal protein uL29 RPL35A): null, homozygous diploid, sodium dodecyl sulfate (0.015%), increased accumulation of ROS relative to wt after treatment for 2hr with SDS PMID:32066383
- RPO41: reduction of function, classical genetics PMID:16782871
- RPS0B: null, homozygous diploid, cobalt dichloride (1mM), increased intracellular accumulation of ROS in cells treated with CoCl2 for 12 hrs; possible defect  PMID:31904504
- RPS6A: null, homozygous diploid, cobalt dichloride (1mM), increased intracellular accumulation of ROS in cells treated with CoCl2 for 12 hrs; possible defect  PMID:31904504
- RRP6: null, homozygous diploid, cobalt dichloride (1mM), increased intracellular accumulation of ROS in cells treated with CoCl2 for 12 hrs; possible defect  PMID:31904504
- RSC2: null, homozygous diploid, sodium dodecyl sulfate (0.015%), increased accumulation of ROS relative to wt after treatment for 2hr with SDS PMID:32066383
- RSP5: conditional, classical genetics PMID:26548973
- SAC3: null, homozygous diploid, cobalt dichloride (1mM), increased intracellular accumulation of ROS in cells treated with CoCl2 for 12 hrs; possible defect  PMID:31904504; null, homozygous diploid, sodium dodecyl sulfate (0.015%), increased accumulation of ROS relative to wt after treatment for 2hr with SDS PMID:32066383
- SAE2: null, classical genetics, double-strand break (DSB), levels of ROS are up-regulated in the null mutant with one DSB compared to the null mutant with no D PMID:39018963
- SAH1: overexpression, heterozygous diploid PMID:30244280
- SAM37: null, homozygous diploid, cobalt dichloride (1mM), increased intracellular accumulation of ROS in cells treated with CoCl2 for 12 hrs; possible defect  PMID:31904504
- SCD6 (Scd6p): overexpression, classical genetics, hydrogen peroxide (4mM), increased ROS accumulation in cells overexpressing Scd6 after treatment with ROS PMID:41517915
- SDH1: null, classical genetics, levels are increased 2-fold under normal conditions and 3- to 5-fold under salt stress PMID:19720830; null, classical genetics, stationary phase cells incubated in water, ROS accumulation increased relative to wild type cells; 310% more at 12 hours PMID:21515692; null, classical genetics, glucose-starvation, increased accumulation of ROS in the mitochondrial respiration-deficient null mutant during glucose  PMID:34257045
- SDH2: null, classical genetics, stationary phase cells incubated in water, ROS accumulation increased relative to wild type cells; 310% more at 12 hours PMID:21515692
- SDH8: null, classical genetics, increased mitochondrial ROS accumulation PMID:24954416
- SDO1 (guanine nucleotide exchange factor SDO1): null, classical genetics, ROS levels are highly elevated in the null mutant; treatment with iron chelator BPS partially reduce PMID:32944219
- SEC22: null, homozygous diploid, zinc dichloride (3mM), increased intracellular accumulation of ROS in cells treated with 3 mM ZnCl2 for 2 hrs PMID:31836620; null, homozygous diploid, zinc dichloride (8mM), increased intracellular accumulation of ROS in cells treated with 8 mM ZnCl2 for 5 hrs PMID:31836620; null, homozygous diploid, cobalt dichloride (1mM), increased intracellular accumulation of ROS in cells treated with CoCl2 for 12 hrs; possible defect  PMID:31904504
- SEN1: unspecified, classical genetics, significant increase in ROS levels PMID:27718307
- SET2: null, classical genetics, stationary, increased ROS levels relative to wt in stationary phase cells, implicating Set2p in sustaining chron PMID:37796660
- SFL1: null, homozygous diploid, sodium dodecyl sulfate (0.015%), increased accumulation of ROS relative to wt after treatment for 2hr with SDS PMID:32066383
- SFP1 (zinc-coordinating transcription factor SFP1): null, homozygous diploid, cobalt dichloride (1mM), increased intracellular accumulation of ROS in cells treated with CoCl2 for 12 hrs; possible defect  PMID:31904504
- SGF29: null, homozygous diploid, sodium dodecyl sulfate (0.015%), increased accumulation of ROS relative to wt after treatment for 2hr with SDS PMID:32066383
- SGO1: null, homozygous diploid, cobalt dichloride (1mM), increased intracellular accumulation of ROS in cells treated with CoCl2 for 12 hrs; possible defect  PMID:31904504
- SGS1: null, homozygous diploid, cobalt dichloride (1mM), increased intracellular accumulation of ROS in cells treated with CoCl2 for 12 hrs; possible defect  PMID:31904504
- SIT4: null, homozygous diploid, sodium dodecyl sulfate (0.015%), increased accumulation of ROS relative to wt after treatment for 2hr with SDS PMID:32066383
- SIW14: null, classical genetics, 5-hydroxymethylfurfural (60mM), 22.41% increase in the accumulation of ROS relative to wt in cells treated with 5-hydroxymethylfurfu PMID:38049732
- SKN7: null, classical genetics, during stationary phase PMID:16087409
- SLG1: null, homozygous diploid, sodium dodecyl sulfate (0.015%), increased accumulation of ROS relative to wt after treatment for 2hr with SDS PMID:32066383
- SLX5: null, homozygous diploid, sodium dodecyl sulfate (0.015%), increased accumulation of ROS relative to wt after treatment for 2hr with SDS PMID:32066383; null, classical genetics, significant increase in the both the accumulation of ROS and oxidative damage to both DNA and lipid  PMID:35981831
- SLX8: null, homozygous diploid, cobalt dichloride (1mM), increased intracellular accumulation of ROS in cells treated with CoCl2 for 12 hrs; possible defect  PMID:31904504; null, homozygous diploid, sodium dodecyl sulfate (0.015%), increased accumulation of ROS relative to wt after treatment for 2hr with SDS PMID:32066383
- SND2: null, homozygous diploid, cobalt dichloride (1mM), increased intracellular accumulation of ROS in cells treated with CoCl2 for 12 hrs; possible defect  PMID:31904504
- SNF1: null, classical genetics, acetic acid (80mM), ROS accumulates in cells treated with apoptosis inducer acetic acid for 200 min; independent of Snf1 PMID:31837801; null, homozygous diploid, cobalt dichloride (1mM), increased intracellular accumulation of ROS in cells treated with CoCl2 for 12 hrs; possible defect  PMID:31904504
- SNF7: null, homozygous diploid, sodium dodecyl sulfate (0.015%), increased accumulation of ROS relative to wt after treatment for 2hr with SDS PMID:32066383
- SNF8: null, homozygous diploid, sodium dodecyl sulfate (0.015%), increased accumulation of ROS relative to wt after treatment for 2hr with SDS PMID:32066383
- SNO3: overexpression, heterozygous diploid PMID:30244280
- SNO4: null, classical genetics PMID:24706893
- SNU66: null, homozygous diploid, cobalt dichloride (1mM), increased intracellular accumulation of ROS in cells treated with CoCl2 for 12 hrs; possible defect  PMID:31904504
- SOD1: null, homozygous diploid, honokiol (16μg/mL) PMID:29165856; null, classical genetics, ROS accumulation increased in null mutant under all different stressors tested PMID:30166576; repressible, classical genetics, increased accumulation of ROS upon repression of SOD1, a gene involved in the antioxidant defense sy PMID:33925940; 1 more
- SOL4: null, homozygous diploid, cobalt dichloride (1mM), increased intracellular accumulation of ROS in cells treated with CoCl2 for 12 hrs; possible defect  PMID:31904504
- SPC72: null, homozygous diploid, zinc dichloride (3mM), increased intracellular accumulation of ROS in cells treated with 3 mM ZnCl2 for 2 hrs PMID:31836620; null, homozygous diploid, zinc dichloride (8mM), increased intracellular accumulation of ROS in cells treated with 8 mM ZnCl2 for 5 hrs PMID:31836620
